preretinal fibrosis
Homo sapiens, Rat Genome Database disease ontology annotations

A membrane on the vitreal surface of the retina resulting from the proliferation of one or more of three retinal elements: (1) fibrous astrocytes; (2) fibrocytes; and (3) retinal pigment epithelial cells. Localized epiretinal membranes may occur at the posterior pole of the eye without clinical signs or may cause marked loss of vision as a result of covering, distorting, or detaching the fovea centralis. Epiretinal membranes may cause vascular leakage and secondary retinal edema. In younger individuals some membranes appear to be developmental in origin and occur in otherwise normal eyes. The majority occur in association with retinal holes, ocular concussions, retinal inflammation, or after ocular surgery. (Newell, Ophthalmology: Principles and Concepts, 7th ed, p291)

Identifier: DOID:2006
Synonyms: cellophane maculopathy; epiretinal membrane; ERM; macular puckering of retina; macular retinal puckering
Parent terms: is a degeneration of macula and posterior pole
Evidence codes: IEP expression pattern

Genes annotated directly (3):
- TIMP2 (TIMP metallopeptidase inhibitor 2): IEP PMID:11004090
- TIMP1 (TIMP metallopeptidase inhibitor 1): IEP PMID:11004090
- TIMP3 (TIMP metallopeptidase inhibitor 3): IEP PMID:11004090
